Organism: Homo sapiens
Source: Enrichr library IDG Drug Targets 2022
Set type: protein targets of a drug or compound
Resource: https://drugcentral.org/

Genes (10):
ABCB11, AKR1B1, C5, GLO1, GLRA1, MMP2, PTGES, PTGS1, PTGS2, RXRA

Set: Sulindac
